Gene set: AIBR(WBbt:0003984)
Species: Caenorhabditis elegans
Database: WormEnrichr library Anatomic Associations WormBase 2018
Set type: genes associated with an anatomical structure

Genes (20):
npr-9 ser-4 glr-1 efn-2 snet-1 add-1 rig-6 eat-4 glr-2 hst-6 rig-1 inx-1 mod-1 tab-1 ncam-1 flp-20 lgc-57 wrk-1 tax-6 aptf-1
